immunodeficiency 112
Xenopus tropicalis, Alliance of Genome Resources disease annotations

A T cell, B cell, and NK cell deficiency that is characterized by variable manifestations beginning in early childhood and that has material basis in homozygous mutation in the MAP3K14 gene on chromosome 17q21.

Identifier: DOID:0061079
Synonyms: IMD112
Parent terms: is a autosomal recessive disease; is a T cell, B cell, and NK cell deficiency
Evidence codes: IEA electronic annotation

Associated genes (1):
- map3k14 (mitogen-activated protein kinase kinase kinase 14): implicated via orthology, IEA based on MAP3K14 (Hsa)
